Disease: diastrophic dysplasia
Species: Xenopus tropicalis
Database: Alliance of Genome Resources disease annotations
Description: An osteochondrodysplasia that has material basis in abnormal cartilage development due to mutations in the SLC26A2 gene which results in short limb dwarfism.
Identifier: DOID:14687
Synonyms: DD; Diastrophic dwarfism; DTD; SULFATE TRANSPORTER-RELATED OSTEOCHONDRODYSPLASIA
Parent terms: is a autosomal recessive disease; is a osteochondrodysplasia; is a Dwarfism
Evidence codes: IEA electronic annotation

Associated genes (1):
- slc26a2 (solute carrier family 26 member 2): implicated via orthology, IEA based on SLC26A2 (Hsa), Slc26a2 (Mmu)
